Organism: Saccharomyces cerevisiae S288C
Source: Gene Ontology annotations
Aspect: cellular component
Evidence codes: IDA direct assay; IEA electronic annotation; IMP mutant phenotype; TAS traceable author statement

Genes annotated directly (4):
- BRR1 (Brr1p): part of, IDA PMID:8861964; IEA
- LCP5 (small subunit rRNA maturation protein LCP5): part of, TAS PMID:10690410
- SMD1 (mRNA splicing protein SMD1): part of, IMP PMID:8430095
- SMD2 (mRNA splicing protein SMD2): part of, IEA

Further genes annotated to more specific terms (66):
- LSM6 (U4/U6-U5 snRNP complex subunit LSM6)
- SNU13 (RNA binding protein SNU13)
- CUS2 (U2 snRNP complex subunit CUS2)
- PRP11 (spliceosome assembly protein PRP11)
- PRP38 (U4/U6-U5 snRNP complex subunit PRP38)
- SMB1 (mRNA splicing protein SMB1)
- SNU71 (Snu71p)
- LSM4 (U6 snRNA complex subunit LSM4)
- PRP18 (mRNA splicing protein PRP18)
- LSR1 (ncRNA)
- SNU23 (U4/U6-U5 snRNP complex subunit SNU23)
- IST3 (U2 snRNP complex subunit IST3)
- AAR2 (U5 snRNP complex subunit AAR2)
- HSH155 (U2 snRNP complex subunit HSH155)
- SNR6 (ncRNA)
- LSM5 (RNA-binding protein LSM5)
- LSM2 (Sm-like protein LSM2)
- PRP3 (U4/U6-U5 snRNP complex subunit PRP3)
- SNR14 (ncRNA)
- DIB1 (U4/U6-U5 snRNP complex subunit DIB1)
- PRP28 (mRNA splicing protein PRP28)
- SAD1 (mRNA splicing protein SAD1)
- PBP2 (telomere maintenance protein PBP2)
- PML1 (Pml1p)
- YSF3 (U2 snRNP complex subunit YSF3)
- PRP42 (mRNA splicing protein PRP42)
- MAK31 (Mak31p)
- URN1 (Urn1p)
- BRR2 (ATP-dependent RNA helicase BRR2)
- SMD3 (mRNA splicing protein SMD3)
- MUD1 (Mud1p)
- NAM8 (Nam8p)
- HSH49 (U2 snRNP complex subunit HSH49)
- PRP6 (U4/U6-U5 snRNP complex subunit PRP6)
- PRP31 (U4/U6-U5 snRNP complex subunit PRP31)
- PRP9 (SF3a splicing factor complex subunit PRP9)
- LIN1 (U5 snRNP complex subunit LIN1)
- LSM7 (Sm-like protein LSM7)
- LSM3 (U4/U6-U5 snRNP complex subunit LSM3)
- SNU66 (U4/U6-U5 snRNP complex subunit SNU66)
- LSM8 (U4/U6-U5 snRNP complex subunit LSM8)
- PRP24 (U6 snRNP complex subunit PRP24)
- SNP1 (U1 snRNP complex subunit SNP1)
- PRP39 (Prp39p)
- BUD31 (U2 snRNP complex subunit BUD31)
- SNR7-L (ncRNA)
- LEA1 (U2 snRNP complex subunit LEA1)
- SPP381 (U4/U6-U5 snRNP complex subunit SPP381)
- CUS1 (U2 snRNP complex subunit CUS1)
- PRP8 (U4/U6-U5 snRNP complex subunit PRP8)
- SNU114 (U5 snRNP GTPase SNU114)
- SMX2 (mRNA splicing protein SMX2)
- YHC1 (Yhc1p)
- BUD13 (Bud13p)
- RDS3 (U2 snRNP complex subunit RDS3)
- PRP21 (Prp21p)
- SMX3 (mRNA splicing protein SMX3)
- SNR7-S (ncRNA)
- LUC7 (Luc7p)
- RSE1 (U2 snRNP complex subunit RSE1)
- SME1 (mRNA splicing protein SME1)
- PRP4 (U4/U6-U5 snRNP complex subunit PRP4)
- PRP40 (snoRNA-splicing protein PRP40)
- SNU56 (Snu56p)
- SNR19 (ncRNA)
- MSL1 (U2 snRNP complex subunit MSL1)

GO term: small nuclear ribonucleoprotein complex
A ribonucleoprotein complex that contains at least one RNA of the small nuclear RNA (snRNA) class and as well as its associated proteins. These are typically named after the snRNA(s) they contain, e.g. U1 snRNP, U4/U6 snRNP, or 7SK snRNP. Many, of these complexes become part of the spliceosome involved in splicing of nuclear mRNAs. Others are involved in regulation of transcription elongation or 3'-end processing of replication-dependent histone pre-mRNAs.
Identifier: GO:0030532
Synonyms: small nuclear ribonucleoprotein; snRNP
Parent terms: is a Sm-like protein family complex; is a nuclear protein-containing complex; is a ribonucleoprotein complex
Child terms with annotated genes: spliceosomal snRNP complex (68)
